# CL-11

Organism: Homo sapiens
Source: Harmonizome dataset Sanger Dependency Map Cancer Cell Line Proteomics
Set type: cell line
Association: gene-cell line associations by differential expression of genes across cell lines
Measurement: protein expression by mass spectrometry

cell line derived from Colorectal Carcinoma Tumour (Cell Model Passports, SIDM00944)

Higher abundance (98):
ABHD11 ACY1 ADIRF ANXA3 ARHGAP18 BCL2L13 BCL2L15 BCL7B BCOR BID BLOC1S3 BRINP2 BSG C11orf58 CADPS CAST CC2D1A CCNYL1 CDC27 CNNM4 COL12A1 CRYZ CSN3 CYB5B CYCS
DCTD DCTN6 DLD DOCK6 DPY30 DUSP9 ECHDC3 EIF1AX EIF1B ENDOD1 EXOSC7 FBXL18 FIS1 FOXK1 GAA GBP1 HEXB HIBADH HPDL JAG1 KHDRBS3 KITLG KRT23 LACTB2 LGALS3
LGALSL LRP1 LRP8 MACROD1 MAP2K4 MATN2 MCEE MDH2 MECR MEPCE MLEC MUL1 MYO1D NUDT8 OXR1 PDP1 PLA2G4A POLR3C POP7 POR PPCDC PPP4C PPT1 PWWP2A QSOX2
SFN SIPA1 SLC12A2 SMPDL3B SMYD5 SON SPINT1 SPR SSBP1 TES TEX264 TH TJP1 TMEM106B TMOD1 TMUB1 TRIP10 TRIT1 TXN VGF ZNF557 ZNF692 ZNF800

Lower abundance (96):
- AAMDC (adipogenesis associated Mth938 domain containing)
- ALKBH5 (alkB homolog 5, RNA demethylase)
- ANKRD54 (ankyrin repeat domain 54)
- APIP (APAF1 interacting protein)
- ARHGAP35 (Rho GTPase activating protein 35)
- ASCC2 (activating signal cointegrator 1 complex subunit 2)
- BLTP3A (bridge-like lipid transfer protein family member 3A)
- BRAP (BRCA1 associated protein)
- BRD3 (bromodomain containing 3)
- CBLB (Cbl proto-oncogene B)
- CBX8 (chromobox 8)
- CD99L2 (CD99 molecule like 2)
- CDCA7L (cell division cycle associated 7 like)
- CDKAL1 (CDKAL1 threonylcarbamoyladenosine tRNA methylthiotransferase)
- CHD2 (chromodomain helicase DNA binding protein 2)
- CHD3 (chromodomain helicase DNA binding protein 3)
- CISD3 (CDGSH iron sulfur domain 3)
- COL5A2 (collagen type V alpha 2 chain)
- COMMD8 (COMM domain containing 8)
- CTDP1 (CTD phosphatase 1)
- DAAM1 (dishevelled associated activator of morphogenesis 1)
- DBH (dopamine beta-hydroxylase)
- DGCR8 (DGCR8 microprocessor complex subunit)
- DSN1 (DSN1 component of MIS12 kinetochore complex)
- DUS1L (dihydrouridine synthase 1 like)
- EGLN1 (egl-9 family hypoxia inducible factor 1)
- EIF4E2 (eukaryotic translation initiation factor 4E family member 2)
- EIF4ENIF1 (eukaryotic translation initiation factor 4E nuclear import factor 1)
- ELAC2 (elaC ribonuclease Z 2)
- FBXO2 (F-box protein 2)
- GATB (glutamyl-tRNA amidotransferase subunit B)
- GID8 (GID complex subunit 8 homolog)
- GNE (glucosamine (UDP-N-acetyl)-2-epimerase/N-acetylmannosamine kinase)
- GNG4 (G protein subunit gamma 4)
- HAAO (3-hydroxyanthranilate 3,4-dioxygenase)
- HOXB1 (homeobox B1)
- ID3 (inhibitor of DNA binding 3)
- INSR (insulin receptor)
- IQSEC1 (IQ motif and Sec7 domain ArfGEF 1)
- ITM2A (integral membrane protein 2A)
- KIFAP3 (kinesin associated protein 3)
- KLC4 (kinesin light chain 4)
- KRT9 (keratin 9)
- LAMA3 (laminin subunit alpha 3)
- LARP1B (La ribonucleoprotein 1B)
- MANBAL (mannosidase beta like)
- MAX (MYC associated transcriptional regulator X)
- MAZ (MYC associated zinc finger protein)
- MDC1 (mediator of DNA damage checkpoint 1)
- MRFAP1 (Morf4 family associated protein 1)
- MTMR12 (myotubularin related protein 12)
- MVB12A (multivesicular body subunit 12A)
- NCOA1 (nuclear receptor coactivator 1)
- NDUFA1 (NADH:ubiquinone oxidoreductase subunit A1)
- NKIRAS1 (NFKB inhibitor interacting Ras like 1)
- NMNAT1 (nicotinamide nucleotide adenylyltransferase 1)
- NOTCH3 (notch receptor 3)
- PAK1IP1 (PAK1 interacting protein 1)
- PIEZO1 (piezo type mechanosensitive ion channel component 1 (Er blood group))
- PLRG1 (pleiotropic regulator 1)
- POC1B (POC1 centriolar protein B)
- PPP2R5D (protein phosphatase 2 regulatory subunit B'delta)
- PRKAG1 (protein kinase AMP-activated non-catalytic subunit gamma 1)
- QPCTL (glutaminyl-peptide cyclotransferase like)
- SAP30 (Sin3A associated protein 30)
- SCML2 (Scm polycomb group protein like 2)
- SCPEP1 (serine carboxypeptidase 1)
- SEZ6L2 (seizure related 6 homolog like 2)
- SHMT1 (serine hydroxymethyltransferase 1)
- SKI (SKI proto-oncogene)
- SMCHD1 (structural maintenance of chromosomes flexible hinge domain containing 1)
- SMG5 (SMG5 nonsense mediated mRNA decay factor)
- SMPD3 (sphingomyelin phosphodiesterase 3)
- SORT1 (sortilin 1)
- STX8 (syntaxin 8)
- SUPT4H1 (SPT4 homolog, DSIF elongation factor subunit)
- SYT5 (synaptotagmin 5)
- TAF9B (TATA-box binding protein associated factor 9b)
- TAPBPL (TAP binding protein like)
- TMEM131 (transmembrane protein 131)
- TPST1 (tyrosylprotein sulfotransferase 1)
- TRADD (TNFRSF1A associated via death domain)
- TRAPPC6B (trafficking protein particle complex subunit 6B)
- TRIP13 (thyroid hormone receptor interactor 13)
- TRO (trophinin)
- TSLIG2 (tRNA splicing ligase complex subunit 2)
- TTF2 (transcription termination factor 2)
- UBTF (upstream binding transcription factor)
- USP3 (ubiquitin specific peptidase 3)
- VPS25 (vacuolar protein sorting 25 homolog)
- WDHD1 (WD repeat and HMG-box DNA binding protein 1)
- ZBTB48 (zinc finger and BTB domain containing 48)
- ZC3HAV1L (ZC3HAV1 like)
- ZNF22 (zinc finger protein 22)
- ZNF24 (zinc finger protein 24)
- ZNF281 (zinc finger protein 281)

Link: https://cellmodelpassports.sanger.ac.uk/passports/SIDM00944
